Organism: Homo sapiens
Source: Enrichr library Enrichr Users Contributed Lists 2020
Set type: gene lists contributed by users
Resource: https://maayanlab.cloud/Enrichr

Genes (19):
ZNF347 ZNF160 MRPL55 RASA2 ALS2 ZNF665 ZMYM6 LRCH3 CCS ARL6IP4 ANKFY1 TTC17 WIPF2 PRDM2 ZNHIT1 THAP3 PSMG3 PAFAH1B2 LATS1

Gene list: Predicted Cancer Gene Set
